Organism: Bos taurus
Source: Gene Ontology annotations
Aspect: biological process
Evidence codes: ISS sequence or structural similarity

Genes annotated directly (1):
- SCX (scleraxis bHLH transcription factor): involved in, ISS

Further genes annotated to more specific terms (1):
BMP4

GO term: tendon formation
The process that gives rise to a tendon. This process pertains to the initial formation of a tendon from unspecified parts.
Identifier: GO:0035992
Parent terms: is a anatomical structure formation involved in morphogenesis; part of tendon development
Child terms with annotated genes: tendon cell differentiation (2)
